EBV meningitis
Homo sapiens, Human Phenotype Ontology gene annotations

Inflammation of the meninges related to infection by Epstein-Barr virus.

Identifier: HP:0033508
Synonyms: Epstein-Barr virus meningitis
Parent terms: is a Severe viral infection; is a Viral meningitis

Genes with this phenotype in their diseases (1):
- CD27 (CD27 molecule): lymphoproliferative syndrome 2 (OMIM:615122, 1/17)
